# HTATIP2

Organism: Homo sapiens
Source: miEAA, NPInter precursor

microRNAs (3):
- hsa-mir-206
- hsa-mir-29c
- hsa-mir-421
